Incomplete penetrance (HP:0003829)
Homo sapiens, Enrichr library Human Phenotype Ontology

Set type: genes associated with a phenotype
Resource: http://www.human-phenotype-ontology.org/

Genes (59):
- CACNA1A (calcium voltage-gated channel subunit alpha1 A)
- PDGFB (platelet derived growth factor subunit B)
- SIX3 (SIX homeobox 3)
- DRD2 (dopamine receptor D2)
- MNX1 (motor neuron and pancreas homeobox 1)
- MFN2 (mitofusin 2)
- FLCN (folliculin)
- CACNA1S (calcium voltage-gated channel subunit alpha1 S)
- GJB1 (gap junction protein beta 1)
- KRIT1 (KRIT1 ankyrin repeat containing)
- OPA1 (OPA1 mitochondrial dynamin like GTPase)
- JAG1 (jagged canonical Notch ligand 1)
- ATP1A2 (ATPase Na+/K+ transporting subunit alpha 2)
- PITX1 (paired like homeodomain 1)
- TRPV4 (transient receptor potential cation channel subfamily V member 4)
- PRKCG (protein kinase C gamma)
- THAP1 (THAP domain containing 1)
- MET (MET proto-oncogene, receptor tyrosine kinase)
- ATL1 (atlastin GTPase 1)
- FH (fumarate hydratase)
- CHRNA4 (cholinergic receptor nicotinic alpha 4 subunit)
- SLC2A1 (solute carrier family 2 member 1)
- RANBP2 (RAN binding protein 2)
- ATXN10 (ataxin 10)
- GLI2 (GLI family zinc finger 2)
- CAV1 (caveolin 1)
- SCN1B (sodium voltage-gated channel beta subunit 1)
- DEPDC5 (DEP domain containing 5, GATOR1 subcomplex subunit)
- SHH (sonic hedgehog signaling molecule)
- EYA1 (EYA transcriptional coactivator and phosphatase 1)
- PRPF31 (pre-mRNA processing factor 31)
- ATP1A3 (ATPase Na+/K+ transporting subunit alpha 3)
- BMPR2 (bone morphogenetic protein receptor type 2)
- SMAD9 (SMAD family member 9)
- COL4A2 (collagen type IV alpha 2 chain)
- NME1 (NME/NM23 nucleoside diphosphate kinase 1)
- TOR1A (torsin family 1 member A)
- VWF (von Willebrand factor)
- CRELD1 (CRELD disulfide isomerase 1)
- TTN (titin)
- SGCE (sarcoglycan epsilon)
- WNT10B (Wnt family member 10B)
- NF2 (NF2, moesin-ezrin-radixin like (MERLIN) tumor suppressor)
- GJC2 (gap junction protein gamma 2)
- RAD51 (RAD51 recombinase)
- ANO3 (anoctamin 3)
- MN1 (MN1 proto-oncogene, transcriptional regulator)
- CPOX (coproporphyrinogen oxidase)
- SFTPC (surfactant protein C)
- PRRT2 (proline rich transmembrane protein 2)
- DCX (doublecortin)
- DCC (DCC netrin 1 receptor)
- PRCC (proline rich mitotic checkpoint control factor)
- FMR1 (fragile X messenger ribonucleoprotein 1)
- LRRK2 (leucine rich repeat kinase 2)
- GRIN2A (glutamate ionotropic receptor NMDA type subunit 2A)
- LGI1 (leucine rich glioma inactivated 1)
- SDHB (succinate dehydrogenase complex iron sulfur subunit B)
- FGF23 (fibroblast growth factor 23)
